Gene list: breast
Species: Homo sapiens
Database: Harmonizome dataset HPA Tissue Protein Expression Profiles
Description: The fore or ventral part of the body between the neck and the abdomen. (BRENDA Tissue and Enzyme Source Ontology, BTO_0000149)
Set type: tissue
Association: protein-tissue associations by differential expression of protein across tissues
Measurement: protein expression by immunohistochemistry

High expression (160):
ITIH1, CUL1, PCOLCE, ANKS3, ALS2CL, PUM3, CYB5R3, PLIN1, DCUN1D2, SEMA3F, ASPN, IFT88, UBQLNL, PPP3CB, IFNAR1, RXRG, ZC3H3, PPP1R35, BEX4, MAP3K21, HSF5, MCAM, IL23A, ZNF804A, RPL3,
ODR4, RETREG3, CRTC3, ZNF304, RSBN1L, LRTM2, MUCL1, LAMB3, SLC26A2, PTMS, C19orf12, CNKSR2, RECQL, PDS5B, NLGN4Y, NLGN4X, RPS24, RAB11A, TMEM51-AS2, AAMP, CSN3, LDLRAD2, COLGALT1, FCRL2, MED28,
THBS4, DSCR8, TFB1M, S100B, ADH1B, ZFP30, PLIN4, ZNF275, ADH1A, PDPN, GFUS, AVPR2, VIPR2, BRPF1, CDH11, PPP1R37, TAF1A, KBTBD2, GREM2, GSDME, PDGFA, ELK4, C6, RPS21, TMEM59,
MAP2K4, KRTAP27-1, CLSTN2, MAP2K6, CACNG8, EXOC3L1, CDK6, ASPH, CCR7, C5, PDZD8, OCSTAMP, HS3ST5, PZP, DGKG, ANAPC11, ENTPD5, SLFN5, BTN3A2, NUAK1, CHMP7, KCNJ10, GRIN2C, MYOC, STX11,
SLC14A2, DUSP10, CALHM4, SLC51A, FABP4, TIMM44, RHOBTB3, NCKAP5L, LIG3, LGR4, MAPK1, NARS2, HECW2, NUP107, HEATR6, MPHOSPH6, ZNF766, EIF2AK3, SP3, C10orf120, CD109, KIT, WDR48, LYVE1, ELAPOR1,
SPIC, ATF7, DEFB124, MC5R, GART, WT1, SFMBT2, ZEB2, MFSD2A, ALDH9A1, TRAPPC2, GC, SLC46A3, PLP2, CALU, SERPINH1, YAP1, HAUS5, GAL3ST4, CPN1, PYGB, ATXN7, GPX4, IRX6, TESMIN,
PLEKHM1, CEP89, CPOX, H1-8, CNNM1, PPP3R1, PPP3R2, GGN, KCTD20, SPINT1

Low expression (1865):
ZNRF1, MAFG, COX4I1, STXBP6, CAMKK1, MCF2, SHROOM2, HIKESHI, BEND4, TIMM29, ADAM29, MRPL42, SLC41A1, TMEM109, TAFA2, SNX14, SECISBP2, DCTD, GPR75-ASB3, ASB3, PCBP2, IGF2BP2-AS1, GCNT2, COMMD9, TRNAU1AP,
ZNF134, NMNAT3, TMPRSS4, RBM48, CCNE1, NLRP2, INPP5A, CNOT4, RILPL1, GLRX, PLK2, MICU1, C7orf25, ISG15, MRPL10, DAD1, MED12L, SETD5, YIPF4, TMED2, ZNF226, EXOC3L2, RNF114, USP48, LIN54,
IL1RAPL1, LRIG2, THAP12, GIGYF1, FAM20B, NDUFAF7, FBXO44, SCNN1A, PLS3, CD244, GLDN, BABAM2, WNK4, PSMD5, ATP6AP2, EGFL7, MATK, SCG2, B3GLCT, CLPP, WDR44, CDC26, ZNF454, KANSL1, TANC2,
ARMC7, KLHL20, MRPL55, NCAPG2, MAD2L2, TOMM70, CDC5L, ADSL, NR3C2, SLC31A2, NANOS1, SMARCA5, HPSE2, DOCK7, SLC6A3, CENPI, EMCN, NDUFAB1, TXNRD1, ZNF804B, EIF4EBP2, EDRF1, LRTM1, ABCE1, INHBA,
NME6, SLC25A11, SAE1, C5orf58, ZSWIM8, MAPK8IP3, HTR1E, PRRC1, ERVFRD-1, HNF4G, BCAS4, TNFRSF12A, BICC1, MNMIP1, ECH1, REEP5, GSTZ1, BDNF, PFDN1, SVBP, EMX1, ATG4A, ANKRD11, RPL32, PPP1R3C,
ELP5, HCCS, TPRX1, ZNF79, ACBD5, CALHM2, SMAD7, ELF2, FOS, PJA1, CCNT1, AFAP1L1, MICALL1, NXPE2, FARSA, KAZALD1, LOC101928524, TXNDC15, RUFY3, LRRC59, MARK1, SWI5, DHH, CCM2, RASL11A,
FKBP9, TSPYL1, GALNT16, DAPP1, POMP, ARL6IP4, NR1D1, COPA, SAFB, ARHGEF12, TSPYL2, TOB1, DDX46, ATF4, SZRD1, COPB1, GOLGA4, LKAAEAR1, SDF2L1, RAB2A, BCL9, ZFP91, SPATA45, TMEM115, CENPB,
GPR132, SYF2, TAF4, QTMAN, XRN2, DDHD2, DCUN1D3, ACAT1, GPC6, GMDS, RNF187, VPS13C, TMEM225, POLD1, CCDC136, PSKH1, ZNF644, CLCC1, C3orf38, GALNT1, QTGAL, SMG1, NUP35, EVC2, NIPAL3,
PLAAT5, PHLPP1, SOCS3, GRB7, BUB1B, SLX1B, USP43, NCOA5, ANGPTL1, MYLK4, TTC32, PROSER1, SUGP2, F2RL1, MORN5, GCNT1, SYNE4, CKAP2L, MSTN, CTPS2, MAP3K10, RBM28, CUX2, SAMM50, BRD10,
H2BW2, MRPS35, RAPGEF4, POP4, NHEJ1, BBX, COA3, RPS6KA2, MRPL52, SMPD3, ATMIN, FHIP2B, DYDC1, ZBTB7A, UBAC1, TPRKB, SRSF10, PEAK3, MSL1, TLR9, SEC24D, TRIM43, CCDC152, USP45, C19orf18,
PUS7L, ARHGEF2, NTF3, LRRC3, FRMD4A, SP110, TBX4, XPO1, ADAT1, PARP4, E2F1, STAB1, PNPLA8, ATF5, P2RX4, RFX5, RPUSD4, KPNA6, FASTKD3, CNTLN, POLR3GL, CPT1A, KCNJ13, PHF5A, SAMD14,
NNT, ART1, PAN3, SDHAF4, COIL, CEP76, LMNTD2, CD101, CEP85L, GEN1, LOC102724054, PEPD, COX5A, DERL3, LRRC8A, ENKD1, PFKP, TICAM1, NME2, UBR4, VPS37A, PRDX2, RFX7, CNIH4, MELK,
PSMD4, CDK15, TMEM50B, ZNF362, PRDM5, FAM182B, RASD1, CXCL11, THRAP3, SCAF4, MTCL1, SLIT3, ANKK1, ARL3, RB1, TSKU, SND1, TREM1, GALNS, SLC36A1, PTPN18, TMEM74, ARHGAP19, DGCR8, NUCB1,
EYA4, TRIM65, FBP2, SLC19A2, KCTD10, PLOD2, FGF9, CLCN7, RTP4, SPATA9, LYSMD2, NSA2, RNF11, PRPF31, TSPO, CCNG1, BORCS5, NUBP1, THOP1, FIGN, DVL1, AXIN1, SUSD4, MOB1A, MOB1B,
PRXL2B, GALNT18, TSFM, SAXO6, BACE1, ACTN2, SFPQ, GORASP1, PHF11, CRYL1, COG1, MTO1, SLC25A37, GLCCI1, LYLDT1, NEK7, HLA-DQA2, REXO4, OCIAD1, AGAP3, KPNA2, HAUS2, FCRL3, EXOG, FGR,
APOL2, BEND3, NUFIP2, STIM2, IL36A, AFF3, UTS2B, PLD3, MIGA2, KDM5A, C18orf54, MAB21L3, COMMD2, NCAM2, ARHGAP29, TECPR2, UCK1, PLK1, DTYMK, ENTPD8, USP28, EARS2, SPAG5, VWA2, IL6ST,
TPRA1, KDM4E, DPM2, ADD1, SLC9A6, DOHH, U2AF2, EML2, LSMEM1, SLC22A23, SBF2, B3GNT9, LAPTM5, LAMTOR2, CADM4, NOSIP, ALPK2, RTP3, DAAM1, MX1, MRPS31, NSUN2, NUDT22, TMEM144, HEXIM1,
ZNF16, SOX2, CCAR2, KLHL14, CEBPG, LOC102724615, ARHGAP24, RETNLB, TPBG, DCC, KRT23, WAC, ZNF800, SELENOS, ANKRD52, CBX1, PROKR1, PIPOX, MRPL40, DEFB131A, VIT, CTDP1, BLOC1S1, FCMR, TOM1L2,
UGT1A6, NUDT1, ST8SIA4, XAGE1B, SYT8, DMTF1, RUFY1, GALK1, ROMO1, PSMB11, C9orf163, LRRD1, PDE11A, PREX2, KALRN, CHRM2, CST3, OSCP1, IFNGR2, PGAM1, PGAM4, SLC22A17, P4HA1, SLC22A24, SAFB2,
TULP4, ORC1, GNB4, SLC25A12, AMFR, PASK, SF1, ANKS6, KIF5A, CHD2, FMR1, TBC1D16, EIF2S1, CYP46A1, KLHL26, RRBP1, TBCA, HNMT, PRELID1, PLEKHG5, SPPL2A, OLIG3, RIPK3, DAPL1, GPC3,
CCDC166, EFNA4, CNMD, CDK17, PGP, HEATR5B, MAS1, FZD3, TMEM39A, CSTF1, ADGRF2P, NFRKB, APOLD1, HKDC1, FFAR3, PLAAT1, HTR5A-AS1, UBXN4, PEBP4, TUBB4A, SCN1A, CENPP, SIL1, MLF2, DEDD2,
HECTD2, FBXW10B, ATP2B4, USP44, NAA16, NPFFR1, ZNF547, HYLS1, PTPRM, MGST2, PKN1, NCBP1, PEX7, PSMC5, GNA13, ZNF831, GRM5, OGDH, CLDND1, C14orf39, C5orf47, LYPD2, PRKAR1B, SLC35F4, PPME1,
TRPM6, SLC52A1, ACTR2, HS2ST1, MMGT1, BTAF1, FGFR1OP2, LOC100506713, WDR55, NCOA1, TSC22D2, NRDE2, PRRG4, PSMC2, POLR1B, CAMK1D, HOXB6, RERE, TRABD, FTSJ1, SAMD15, CUL4B, ARHGAP9, KLF17, RNF207,
SLC4A9, CHRNB3, IL18R1, H2AP, PRKCSH, TMEM141, HSPB8, GARIN2, LY6G6F, BMPR2, ANKHD1-EIF4EBP3, ANKHD1, LRRC18, N4BP3, SCN7A, DNAJC13, COPS9, MMEL1, QNG1, PLCG1, TMED7, GRTP1, LACC1, GDF5, CD9,
NIFK, RNF38, LOC102723826, CDK4, CCT8L2, CHST11, EIF6, DNAAF6, UBA7, LRP12, SPCS3, MBOAT2, NCBP2, CRELD2, FOSB, FAM229B, UBALD1, RNF20, SF3B5, ZC3H13, AK9, TCEAL2, P2RY1, MYSM1, ARL17B,
ARL17A, PFKM, RPL17, PLAAT3, PLAAT2, TGOLN2, SLC35H1, LIG1, ANXA7, BUD31, TPPP2, DERL1, OBSCN, P4HTM, DDX24, FOXQ1, CYTIP, CHCHD2, ACTL9, NOX4, STARD8, NDUFB8, ICOSLG, CDC37L1, HAGH,
KIFC1, API5, CNTFR, DLEU7, SP4, IFFO2, USF3, SKOR2, CDK14, IZUMO2, SLC51B, C10orf62, GLIPR1, MLST8, CLK4, LRFN2, SIRPB2, EFNA2, REXO1, ACOX1, TCEAL7, RABIF, CXorf58, NEK5, SLC7A6OS,
ADCY6, FAM3C, SHANK2, GMEB1, GFI1B, HRNR, MKX, APOO, CDK7, MCCC1, IL36RN, MAP3K11, C16orf96, SEC16A, LINC02907, TMC8, ALG9, GBA2, HBS1L, LAMTOR3, NETO2, TMEM196, HDX, SPATS2L, VAPB,
MALRD1, RBBP5, SLC29A1, USO1, MRPL50, ALG8, FES, ABHD6, CGRRF1, GPR88, SLC6A20, EIF4G1, TSLIG3A, FITM1, C8orf58, GDF6, RBM19, EXOC6, ZNF791, NAPG, XTBD1, CYB5R5, UTP18, GOLGA6L4, ARHGAP6,
TTI2, BRDT, ATP5PO, UGCG, TXNDC17, SOAT2, SMPD2, PXYLP1, HNRNPDL, HSPA1B, ABLIM3, RPS25, GASK1B, ZP4, TOP2B, TIFA, RAD51B, HSPD1, TTLL3, HEPH, CRCP, EPHA2, ABHD15, KLHDC8A, RAD1,
EML5, DARS2, TMEM164, SLC6A8, ERI2, RNF40, RHEBL1, ZNF513, RNF26, PODNL1, GCC2, CAPS2, OPA1, EMSY, LHPP, OR13C3, ASPM, DIPK2A, TM9SF3, KIAA0408, LYRM7, SORCS1, COL10A1, MED8, EEIG2,
ATP8B2, NFS1, NEK1, OR51T1, CCL2, NCOR1, UBE2G2, DDX18, CDC50A, ZBTB34, DNAH7, CA5B, FLJ32790, BCLAF3, NR2C2, ZC3H10, CDK16, PRRC2C, PRPF3, CD53, GUCY1A2, PPP2R3C, RIPOR3, TMCO6, SLC39A5,
TOM1, UPF3B, MXD1, PLEKHA7, ADGRF1, C8orf34, ACAD8, FAT3, ERCC3, LPGAT1, MBNL1, MEPE, TRMT10C, SOST, SASH1, GPR139, PKD2L2, ZCCHC10, NT5E, RPL19, GIPC1, KLF2, NMNAT1, HYAL4, SCRG1,
FAM131A, NPHP3, ZNF140, ADCY4, GNAI1, FAM3B, STX4, KDM2A, SHE, DCAF13, NDRG1, SYT12, PIP4P2, CCDC185, ASPA, SLC41A3, TMEM44, NDUFC1, WDR62, TMEM204, GOLGA8R, GOLGA8N, ITPR2, PTPRT, TMED10,
ZC2HC1C, FAAH, PLGRKT, STARD3, EIF3J, RETSAT, MMUT, FAR1, ACBD3, TAF6, NAIP, METTL1, SHROOM4, NUDT12, TMX4, NUP93, MEGF6, KAT2B, DAAM2, AKAP17A, CWC27, RPL24, MLXIP, RASA3, SUSD2,
MOK, ZKSCAN3, ZKSCAN4, KAT6B, IL36R, SLC7A2, PARP2, TM9SF1, SNORA41, MRGPRD, SFXN1, PDCD2, ARPC1A, CACNA1G, FAM222A, DUS2, EPC2, GOLGA2, ASCC1, PRKACA, GTF2F1, GK5, ACOT13, ENOPH1, ALK,
RAVER2, FAT1, LBH, SDHAF3, BIRC8, PPP1R3D, MAST2, CAMTA1, MOS, SMTNL2, F11R, NMNAT2, ARHGAP22, LRRC4C, PRR7, GPR158, BLTP2, MAPK14, GTF2A1, IMMP2L, MET, OPA3, BORCS6, CDK11A, UBD,
BEAN1, CDK19, BIK, NRBP2, CIDEB, DTX3, GLIS1, KLF3, S100Z, ZNF569, TRERF1, PLEKHD1, CHML, NOP58, FUCA2, ZNF665, POU2AF2, ZMYND8, CMTR1, NPIPA5, NPIPA7, NPIPA1, NPIPA3, KDM1B, MID2,
GOT2, MSANTD2, BNIP1, OLA1, FAM163A, ADAMTS2, PTGES3, ATXN7L2, PICK1, CLIC1, SLC37A2, HRAS, ADAD1, ERLN, UQCC6, CIMIP2A, PDK4, TSNAXIP1, RALGPS2, ARHGEF28, PRKCD, MRRF, TMEM35B, PC, DMAC1,
PRMT2, TMEM87A, BOLA1, RWDD2A, COLEC10, ABCG4, CDKL3, HLA-E, CLHC1, MCF2L, RTP5, CNOT9, TNIK, ROBO2, ZNF420, TNFSF4, CRPPA, SIGLEC9, SCLY, CYP4Z1, ADORA3, ZSWIM7, NUP42, INO80D, BOLA3,
SOWAHB, OR51M1, BET1L, MCHR1, JMJD1C, HSPB1, LYSMD3, COG3, BMP1, ZHX3, RTL9, MRPL37, LOC102725475, B2M, CCDC42, CAMK2G, GPAT4, NEUROD4, DEPDC1, SMARCAL1, LMO7, PLRG1, RPS6KA3, APAF1, MANSC1,
SOBP, RNF126, LARP4B, SLC67A2, GLO1, RPAIN, TTC14, PP14571, ARHGEF25, ZFP69B, EIF2B2, MED27, RPL41, C1QTNF12, UVSSA, CAMKK2, PXK, FADD, TRIM27, TARS1, AP3M2, ZNF90, LINC01164, OPRK1, GALNT5,
RBM4B, TMEM208, JMY, ZNHIT1, POLR1F, KAT6A, SMIM20, PTCD2, GFOD2, TRIM4, FLVCR2, ENSA, UNC13C, DHRS3, LOC494141, LOC100240735, ALDH18A1, B4GALT7, H1-10, HYCC2, MARS2, PROSER3, CYB5D2, KCNG2, FKBP2,
TNK1, MGAT1, NADSYN1, QRFP, POLA1, SLC35F6, ZC3H11D, ARFGEF1, SLC9C2, KLHL29, RABL6, WDR12, DHFR, HNRNPLL, GRAMD1B, ANKRD13D, SH3BGRL2, PARP6, SLC25A32, PLSCR5, UBE2H, HJV, TNS1, VRTN, TMEM108,
FBXO6, NSMF, TM9SF4, TP53RK, MRPS24, ZFYVE19, FEZ1, KIAA0319L, VAMP8, AUH, SCNM1, GPR108, WBP1, ZNF213, RBM12B, INTU, ISY1, CLDN15, CACNA1B, PTPRD, MX2, TOP3A, PEA15, SMCO2, SLC6A15,
FMC1-LUC7L2, TBC1D15, AFG2A, TPH1, SMCHD1, STARD6, LONP2, NDE1, ITIH5, LGMN, MORF4L1, RP2, NPY5R, MRPL1, PCDHB7, CAMK1G, MLLT11, NDFIP2, RBBP4, SP6, CEP63, SH3BP4, LOC100506127, LRRC7, TRAK1,
AP4S1, GARIN6, DHRS1, CRY2, DUOXA1, MIRLET7BHG, OXNAD1, FBXL4, GPR3, NECTIN2, HUS1, ATP5MC2, DHRS7B, CHRNB1, DNAL4, SPINK6, SOCS1, LDAH, SPINDOC, TICAM2, TMED7-TICAM2, NOMO3, EED, KCNN2, LZTS1,
KCTD6, LRRK1, TTC27, EIF4ENIF1, ACADVL, TMEM215, TMCC2, KYNU, MAPRE3, WASHC2C, WASHC2A, OR4K1, RYR3, NDUFA2, TTLL13, GCNT4, NEURL4, WDR43, C1QTNF1, SNRNP25, DIRAS2, GRPEL2, SAT2, TMEM63C, ROR2,
NRSN2, RSRC1, PI4K2B, DDX59, C1orf162, GET4, PPP1R2, DCAF5, ACSL6, KRI1, NDUFA9, FAM81A, NTN1, RBL2, NEU1, SLC25A36, SIX2, LAMTOR1, ZFHX3, MIGA1, STRIP2, LOC388210, ENPP5, JADE3, ZNF541,
OBI1, IGFBP3, CEP15, ABCG5, CLK2, UAP1, MACF1, SEC23B, STC2, OR2K2, GPATCH4, ZNF608, SF3A3, IRS2, PEMT, MIEF2, HDAC2, VDAC3, TRIO, CHODL, PLCL1, CARMIL3, SAMD7, ZCCHC4, RAI14,
CLXN, HLX, PREB, ZNF572, ZNF559, POLH, RIPPLY3, FOXJ2, MFSD6, AOPEP, TLE2, ATAT1, GRB10, PROKR2, ANGPT1, OR10S1, PGPEP1, PPP1R14B, SAMSN1, C1GALT1, ZNF554, APLNR, STAT2, IFT22, CHD3,
LSM8, TBK1, SLC19A3, ADA2, IQCJ, LGSN, FAF1, PLA2G2A, TMX3, COA4, SNRPB, SKIDA1, SLC20A1, PPP5C, C19orf53, GNPTAB, PDK2, P2RX1, KMT5B, KDELR2, SLC10A4, ZNF529, TLE1, ODAD1, DENND4C,
UFM1, L3MBTL3, PPP2R1A, GIMAP1, TRIB3, IQCE, DTHD1, MYCBP, HPRT1, ELAC2, VNN3P, SPATA13, COL20A1, TRIM8, FAM174C, LRRIQ1, CC2D1B, FUOM, FXYD2, BSPH1, LMTK2, SAP30, ZNF576, SLC27A4, ABCA3,
C18orf63, SLAIN1, ADAM22, UMODL1-AS1, DRC4, XPNPEP3, RIN2, GMPPB, OR10Q1, SLC4A1AP, RGS7BP, PSME3IP1, ACAD9, PPP2CB, SYNCRIP, KMT2D, ZNF19, MED16, SCO2, RAB34, TIGD3, POLE2, BMS1, PNKD, WDR83,
DHODH, MINAR2, DOP1B, FSD1L, TBC1D1, C22orf23, CERS6, MANF, SENP6, MIER1, LOC100509620, VAMP4, OSTN, JUNB, TNXB, C1orf226, KDM5D, ATP6V1B2, GOLGA5, ATP6V1C1, GP6, SMOX, PUSL1, RERGL, CENPH,
ACSF2, DNAJB12, FERMT1, GJD2, HECA, APEH, DZIP3, KIAA1549L, KIAA0232, RTN4R, SLC8A1, GPR152, GABRG3, RABGGTA, DSE, RPGRIP1, GRSF1, ZNF527, SMIM19, OSBPL5, SEMA3G, HTATIP2, SLC22A25, R3HCC1L, PA2G4,
NLRP12, OAS2, PAOX, C1orf174, HSF1, ALG5, ERP44, DMXL1, NXPE3, LRRC72, C18orf32, MAPKAPK5, HMGN3, ZNF354A, SETD6, SEC24B, GRIN1, GEMIN5, SPAG16, HNRNPD, ITCH, TUFT1, TREML4, ADPGK, MRPS30,
LGI1, IFNG, SPATA2L, CSF1R, DNA2, CPNE5, PCDH7, TRIP12, TERF2, AKAP9, PPCS, ZNF750, METTL15, DAZAP1, TMEM151A, MYO3B, TRPM1, TBC1D20, FAHD1, SPART, NDUFB1, CTAGE9, PPM1M, CLUL1, PAWR,
POM121L12, COG4, DNAAF10, NDUFV2, OTOF, MIR9-1HG, GPN3, PHF10, AGRN, TMEM87B, HSD17B12, OPALIN, LETM1, PTPRQ, ANKRD55, TSPAN4, MKNK2, TMC5, LOC101928168, XKR6, VTI1B, IMMT, TAF9B, ZUP1, SRSF9,
DIS3L2, P3H1, PDF, TXNDC12, EML4, PTRHD1, PRDM11, PPM1B, MAVS, MICOS13, MMP2, THOC1, RTKN, BNIP5, TRIM44, HPSE, CTBP1, IL1R1, PPM1J, ALG2, BCO2, PDE4DIP, WEE2, TWF1, OSTM1,
HMGCS1, ODC1, PTDSS2, SAMHD1, LTA, DNAJA4, MPI, TRIR, NCK1, TBX3, GTF2E2, LOC729173, CXCL14, CRX, SEMA4C, BRINP3, GPRC5A, SUMF2, FHL5, NSUN3, CSRNP3, KIAA1217, GRAPL, ZNF85, PRKG2,
EIF2B1, SPCS1, PSME1, ADGRG4, CDKL2, TRPA1, CDH9, ACD, RICTOR, MIA2, AOC2, FIBP, ATP1B4, GUCY1A1, MYH10, USP25, HSDL2, GFI1, ADGRE3, COX7C, LIME1, YAE1, SANBR, PLCE1, RUNDC3A,
CHD7, LINC01555, CARHSP1, LMTK1, NKAIN4, TRIM40, TCF7L2, PCGF1, HS6ST3, USP24, UBE2G1, ZNF844, ISM1, RORB, BORA, BMP4, WIZ, NTN4, SMIM12, POLR2B, RMND5B, ETFDH, HOOK2, PRR32, MROH7,
NUP155, GAB2, MTCH1, ADPRM, HSD17B6, RABAC1, FNBP4, PCDHA2, TSG101, ATOSB, CDK5RAP2, PFN2, ZNF674, RBM47, CPN2, USP42, USP33, SCARA5, TRMT1L, TRIP4, NOL11, TRIM55, ARHGEF3, GABRP, C16orf86,
CILP2, DISP3, GNE, WDR46, RBKS, LRCH4, MYMK, MANEA, NEURL2, TNFRSF11B, PTGES2, DIDO1, AGK, HSPBAP1, SLC27A2, EDC3, MRPL38, CFAP92, C16orf54, IPCEF1, TERF2IP, KLF7, COX8A, TMEM9B, SETD3,
SMAP1, GABRA4, CD151, ZW10, EXD1, PCDHA4, SCN9A, SIN3A, MGC39545, WDCP, RNASEH2B, USP15, BBS9, KSR2, GLRX5, DKK2, BACC1, EN2, B3GAT3, EPHB3, LANCL1, C21orf58, EFNA1, EAF2, DZIP1,
MAN1B1, CFAP300, HSD17B14, ZNF574, TREML2, FAM13B, KRTAP8-1, EFCAB14, RPS6KB2, PTK6, SNX29, PSMD12, LUZP2, MAPK8, GM2A, TESPA1, PUS10, FBRS, MGC34800, GALNT2, CCDC70, ERCC6L, HPGD, HDDC2, ZRANB2,
LMLN, CLPTM1L, SPATS2, AAR2, POC5, DNPH1, KLF15, SLC30A1, MYNN, CHTF8, ACCS, NAA80, NDUFV1, PDZD11, OR10C1, KIAA1755, SLC75A1, LRRC55, ETAA1, ATP2B3, EIF3E, RRM1, ELP4, ARSK, WDR7,
PLD6, RNF167, GPT2, ATP8A1, PCBP3, UBE4A, NDUFB3, OSGEP, M1AP, INTS6L, RAB22A, NT5C2, TM2D1, CCNC, ZC2HC1A, CFL2, TCF25, CEP72, CDCA7, CPED1, GPER1, ISCU, SARS1, DSTN, SLCO5A1,
IL1RAPL2, FRMD3, ADCY10, KLHL25, PFAS, B9D1, CTDSP2, CEP164, ZNF717, PCDH18, AK6, PSMA2, MRGPRE, SLC30A5, SH2B2, MVK, RBM18, CBX7, FAXDC2, SPTBN4, RRM2B, MICAL2, RAB6A, AREG, RCOR2,
ZNF18, EPHA1, DIAPH2, ZFP3, TBCEL, SIGLEC14, PCARE, GATD3, RGS5, QSOX2, TIGD1, PPID, SNX3, ARLN, IDH3G, SYNDIG1L, TASOR, USP16, GALC, DUSP1, RAP1A, UGT8, DNAJC4, MCEE, PIGX,
REXO2, PCDHB8, KPNA1, MITD1, TM9SF2, TUBGCP4, PGBD3, ERCC6-PGBD3, PLPP2, ANXA2R, LTK, FAM114A2, ADCY1, MNAT1, ACAP3, MPC1, LGI3, CBX6, MRPS23, UAP1L1, EMC7, MEN1, PTS, CTAGE15, ATXN2,
TEX13B, FSD2, TRIM58, SIDT1, PRRC2A, BDH2, POC1B, RPL34, SPAG9, PRR23E, KDM8, NPVF, EIF4EBP3, BTN3A1, POMK, INPPL1, ZFP14, MIB1, CCNG2, FTL, PNPLA1, PRR29, CLEC2D, AJAP1, PDPR,
PRICKLE2, UBAC2, ACSS1, DDX47, IFI44, ARPIN, MYOD1, PLCXD1, SLC60A2, SERINC2, PNMA2, RNF121, KCNA5, LSM12, FCRL5, KIAA0513, BHLHE40, TRAK2, TTLL4, SNRNP27, SPX, SDHD, SSTR2, HIBCH, ZNF709,
RGS6, NR5A2, ADGRE5, PGAP3, NTPCR, SRSF2, GPATCH11, PDE12, HTR1F, GJC3, DEFB125, SLC7A5, TBC1D25, C2CD2L, ZNF654
